Ocular motility disorders
Homo sapiens, Enrichr library Rare Diseases GeneRIF Gene Lists

Set type: genes associated with a disease
Resource: https://www.ncbi.nlm.nih.gov/gene/about-generif

Genes (224):
SOS1, FMR1, XIRP2, PLA2G6, DGUOK, GPR143, MC1R, NUAK1, NEB, ECEL1, KIDINS220, NALCN, HOXB1, IARS2, KIR3DL3, APP, CRYBB1, GABRA3, KIR3DP1, ATP13A2, PROM1, POLG2, TGFB2, SV2C, SLC25A38,
GRHL2, ERBB4, CACNA1F, OPN1MW, ITPR1, MAG, PTPRZ1, EPHA4, SCN4A, SQSTM1, PORCN, ATXN7, NF1, KIF21A, TNFSF13B, MT-ATP8, MAPK1, GRID2, SLC9A6, HOXA1, TUBB3, SETX, MT-TL2, CHN1, FRMD7,
THRB, RTN4R, KIR2DL4, MDK, FOXC1, CHRNE, GBA1, PABPN1, CASK, MECP2, KCNA1, RPE65, MOBP, CNNM4, PRKN, PACRG, MAOB, ROBO3, AQP4, STBMS1, INPP5E, MYH2, PRKCD, PHOX2B, MIR147A,
OCA2, TTN, SDC3, CHRM1, ATP1A3, HMMR, RS1, C9orf72, MT-TA, KIF13B, CLDN19, MAF, PTPRN2, FOXP3, SLC38A8, OPN1LW, TBK1, PHOX2A, LOX, CACNA1A, DDX17, WDR81, CHRM4, CNGA3, MAFB,
KANK1, CAV3, CNGB3, NAT2, CXCL11, CCL22, LCA5, CEP290, RPS6KB1, CXCL13, PAX6, TBP, NR2E3, MEF2C, EBF3, DEL22Q11.2, GABRB2, TK2, CXCL10, DCTN1, PICALM, GRM3, PINK1, TULP1, OPA1,
MT-ATP6, COL25A1, ADAT3, TWNK, SPTLC3, PDE4B, MIR132, RYR1, NRG1, AFG3L2, ROCK2, ATXN2, CC2D2A, ABCA4, MASP2, FGF13, CXCL9, ROCK1, COMT, PLP1, DDB2, RRM2B, PARK7, CCL17, GRN,
FOXL2, MT-TI, CRHR1, SLC25A4, DRD2, HNRNPA2B1, CXCR3, POLG, SALL4, AHI1, PITX3, MSN, TGFB1, MTRFR, VEGFA, MGME1, SLC6A3, KIR2DL1, MIAT, TRPM1, CCL21, OPN4, MTOR, CYP1B1, APOE,
ALDH5A1, CHRM2, MAN2B1, MT-TK, DNAJB6, PTN, SMURF2, MERTK, F2RL1, VCP, BRAT1, MAPT, DNM2, NRG3, TARDBP, MAOA, MEGF10, SNCA, GJC2, FABP3, LRRK2, ZC4H2, EIF2AK3, ACP2, PLEC,
RNASEH1, SPG7, RNF138, LARS1, SLC16A2, TYR, PRPH2, EFTUD2, PIEZO2, CRX, SYNGAP1, SALL1, CD44, KCNV2, L1CAM, PITX2, MIR518E, MASP1, CPA6, TNFSF13, APTX, CHRNB3, UBA2, FBN1
